GO term: thalianol metabolic process
Species: Arabidopsis thaliana
Database: Gene Ontology annotations
Description: The chemical reactions and pathways involving the triterpene thalianol.
Identifier: GO:0080003
Synonyms: thalianol metabolism
Parent terms: is a triterpenoid metabolic process
Aspect: biological process
Evidence codes: IMP mutant phenotype

Genes annotated directly (3):
- CYP705A5 (cytochrome P450, family 705, subfamily A, polypeptide 5): acts upstream of or within, IMP PMID:18356490
- THAS1 (thalianol synthase 1): acts upstream of or within, IMP PMID:18356490
- CYP708A2 (cytochrome P450, family 708, subfamily A, polypeptide 2): acts upstream of or within, IMP PMID:18356490
